# androgen metabolic process

Organism: Drosophila melanogaster
Source: Gene Ontology annotations
Aspect: biological process
Evidence codes: IBA biological aspect of ancestor; IDA direct assay

The chemical reactions and pathways involving androgens, C19 steroid hormones that can stimulate the development of male sexual characteristics.

Genes annotated directly (1):
- scu (scully): involved in, IDA PMID:12917011; IBA

Identifier: GO:0008209
Synonyms: androgen metabolism
Parent terms: is a steroid metabolic process; is a hormone metabolic process
